# PMC6711852 F2

Organism: Homo sapiens
Source: Enrichr library PFOCR Pathways 2023
Set type: genes read from a pathway figure of a published paper
Resource: https://pfocr.wikipathways.org/

Genes (9):
GATA4, GRK2, HDAC4, CITED4, PTEN, EYA2, MTOR, FOXO3, BAX

Study: PMC6711852
